Organism: Homo sapiens
Source: MSigDB 2026.2.Hs, Human Phenotype Ontology

Members (9):
- NKX2-1 (NK2 homeobox 1)
- ALMS1 (ALMS1 centrosome and basal body associated protein)
- KEAP1 (kelch like ECH associated protein 1)
- DICER1 (dicer 1, ribonuclease III)
- TG (thyroglobulin)
- SASH1 (SAM and SH3 domain containing 1)
- GPR101 (G protein-coupled receptor 101)
- MAD1L1 (mitotic arrest deficient 1 like 1)
- AIP (AHR interacting HSP90 co-chaperone)

Set: HP_MULTINODULAR_GOITER
Multinodular goiter. Enlargement of the thyroid gland related to multiple nodules in the thyroid gland. [https://orcid.org/0000-0002-0538-4547]
Exact source: HP:0005987
